nicotinate nucleotide salvage
Candida albicans SC5314, Gene Ontology annotations

The generation of nicotinate nucleotide without de novo synthesis.

Identifier: GO:0019358
Synonyms: nicotinate nucleotide biosynthesis, salvage pathway; nicotinate nucleotide biosynthetic process, salvage pathway
Parent terms: is a nicotinate nucleotide biosynthetic process; is a pyridine nucleotide salvage
Aspect: biological process
Evidence codes: IMP mutant phenotype; ISA sequence alignment

Genes annotated directly (4):
- CAALFM_C201530CA (glutamine-dependent NAD(+) synthetase): acts upstream of or within, ISA PMID:17425674
- CAALFM_CR00350WA (nicotinamide-nucleotide adenylyltransferase): acts upstream of or within, ISA PMID:17425674
- NPT1 (nicotinate phosphoribosyltransferase): acts upstream of or within, ISA PMID:17425674
- PNC1 (nicotinamidase): acts upstream of or within, IMP PMID:33155404; ISA PMID:17425674
